Organism: Mus musculus
Source: UniBind robust binding sites (part 2 of 2)
Method: ChIP-seq peaks with a well-placed motif match, within 1000 bases of a transcription start site; from most of the collection's experiments

Genes with a site, most supported first, continued:
Mocs2, Gm48026, Nnt, ENSMUSG00000116207, ENSMUSG00000025450, Pdhb, Kctd6, Nek10, Gm31517, Top2b, Gm48283, Ppp3cb, 1810062O18Rik, Sec24c, Adk, Dusp29, A430057M04Rik, Rps24, Mir3075, ENSMUSG00000104183, Anxa11, Slmap, Dennd6a, Il17rd, Gm25697,
Wnt5a, Lrtm1, Gm35281, Gm18072, Rft1, Hacl1, Btd, Gm49387, Gm23946, ENSMUSG00000090459, Gm30556, Glud1, Shld2, Mir346, Psmc6, ENSMUSG00000115209, ENSMUSG00000115275, Gm49123, ENSMUSG00000115382, Gm48917, Cgrrf1, ENSMUSG00000061510, Samd4, ENSMUSG00000115100, Gm49189,
Atg14, Gm49302, ENSMUSG00000021846, Gm49204, Ttc5, Pip4p1, Rnase4, Ang, Ear6, Zfp219, Gm49086, Mettl3, Trdv3, Traj34, Traj33, Traj32, Gm43304, Gm3945, Haus4, Acin1, 1700123O20Rik, Slc7a8, Gm17772, Bcl2l2, Gm20521,
Pabpn1, Ngdn, Zfhx2, Carmil3, Emc9, Mcpt8, ENSMUSG00000114952, Lats2, Trim13, Kcnrg, ENSMUSG00000098914, ENSMUSG00000099039, Dleu2, Gm37820, Gm23629, Kif13b, Extl3, Fbxo16, Gm48449, Clu, ENSMUSG00000068165, ENSMUSG00000114697, Rcbtb2, Itm2b, ENSMUSG00000115002,
Cog3, Slc25a30, Gtf2f2, Tsc22d1, 4930431P22Rik, Gm48968, Mtrf1, Kbtbd7, ENSMUSG00000115422, Gm49042, Gm49061, Tdrd3, Pcdh9, Pibf1, Dis3, Klf12, 4930432J09Rik, Spry2, Gm36107, Slitrk6, Slitrk5, Mir17hg, Gpr180, Gpr18, Gm49260,
Tmtc4, Gm49232, Rimoc1, Gm2093, Gm20957, Dab2, C9, Capsl, ENSMUSG00000088156, Prlr, Dnajc21, Gm49240, Gm41277, Zfp622, Gm6330, Trio, ENSMUSG00000115337, Dap, Ropn1l, Gm49208, ENSMUSG00000107924, 4930592A05Rik, Laptm4b, Osr2, Mir599,
Mir875, Gm23754, Gm34150, Ywhaz, Zfp706, ENSMUSG00000080408, Gm35019, Ubr5, Klf10, ENSMUSG00000115009, Azin1, Gm49077, 2310043O21Rik, Gm24789, Gm49786, Cthrc1, ENSMUSG00000115230, Gm49525, ENSMUSG00000115407, Ebag9, 4930523O13Rik, Trps1, Mir1907, Gm19303, Eif3h,
ENSMUSG00000115477, Has2os, Atad2, Klhl38, Fam91a1, ENSMUSG00000084485, Gm24041, Tmem65, Rnf139, Gm49356, Gm19510, ENSMUSG00000116498, Pvt1, ENSMUSG00000098998, ENSMUSG00000101167, Tg, Ndrg1, ENSMUSG00000091412, Zfat, Mir30d, Gm37296, ENSMUSG00000093387, Trappc9, Gm15945, Zc3h3,
Zfp623, Plec, ENSMUSG00000115946, ENSMUSG00000116145, Zftraf1, Zfp251, Apol8, Mir6956, Eif3l, ENSMUSG00000085802, Csnk1e, Ddx17, Josd1, ENSMUSG00000064409, Rpl3, ENSMUSG00000105167, Tab1, Mief1, Mir5113, Mrtfa, Gm49522, 4930483J18Rik, Slc25a17, Xpnpep3, St13,
Gm22067, Tef, Pmm1, Cyb5r3, Gm49463, Lncppara, Gramd4, ENSMUSG00000089680, Brd1, Hdac10, Sco2, Prickle1, 4833422M21Rik, Scaf11, Slc38a2, Gm38144, Hdac7, Vdr, Asb8, Rhebl1, Tuba1a, Gm49450, ENSMUSG00000096448, Fam186a, Gm21917,
Atf1, Tmt1a, 1110013H19Rik, Dazap2, Acvr1b, Nr4a1, Atg101, Amhr2, Hoxc4, ENSMUSG00000102297, Gm10830, ENSMUSG00000101356, Cbx5, Gm15835, Carhsp1, Hapstr1, Socs1, Gm49960, Txndc11, Tnfrsf17, ENSMUSG00000115936, Ercc4, Mpv17l, Pdxdc1, Mzt2,
Zdhhc8, Gm49776, Gm15799, A930003A15Rik, ENSMUSG00000099233, Klhl6, Yeats2, Gm20615, Ap2m1, ENSMUSG00000116922, Gm9536, Vps8, Tmem41a, Senp2, Tra2b, Gm15651, Fetub, Masp1, Rtp4, Gm45338, Mir28a, Mb21d2, Gm26569, Hes1, Lsg1,
Ncbp2, Ncbp2as2, Ubxn7, Dynlt2b, Lmln, Kalrn, Parp14, Wdr5b, Mix23, Hcls1, Fstl1, Popdc2, Gm9968, Drd3, Usf3, Spice1, Boc, Mir3081, Gtpbp8, Ccdc80, Gcsam, Gm15638, ENSMUSG00000087732, Dppa4, Cd47,
Bbx, Nfkbiz, Cep97, Abi3bp, Nit2, ENSMUSG00000097876, Tbc1d23, Cmss1, Or5ac20, Arl6, 4930547E14Rik, ENSMUSG00000098819, Stx19, Gm33912, Epha3, Vgll3, ENSMUSG00000092599, ENSMUSG00000082823, 8030451O07Rik, Robo1, Robo2, Usp25, Mir99a, Mirlet7c-1, Gm11146,
ENSMUSG00000102562, Gabpa, Atp5pf, Adamts5, Gm32624, Map3k7cl, ENSMUSG00000116885, Gm46546, Synj1, Paxbp1, 4931406G06Rik, Itsn1, ENSMUSG00000087190, Atp5po, Fam243, Rcan1, Runx1, Mir802, 1700029J03Rik, Morc3, ENSMUSG00000116927, Pigp, Ttc3, Vps26c, Gm6599,
Gm37259, ENSMUSG00000085884, Lca5l, Mx2, Mir6964, B230307C23Rik, ENSMUSG00000097874, ENSMUSG00000023795, Tulp4, T2, 1700010I14Rik, Agpat4, Airn, Prdm9, Riok2, Gm53028, Lix1, Zfp53, Gm50433, Zfp943, Zfp942, ENSMUSG00000098164, Zfp213, Gm53023, Prss30,
Ift140, Cramp1, ENSMUSG00000117577, Ciao3, Mir3082, Capn15, 1700022N22Rik, ENSMUSG00000049124, ENSMUSG00000117622, Fam234a, Luc7l, Gm50007, Gm16580, ENSMUSG00000118107, Zbtb9, Gm50253, Gm26724, Snrpc, Fkbp5, Mapk14, Trp53cor1, ENSMUSG00000117050, Gm26885, Gm36199, Rnf8,
ENSMUSG00000098374, ENSMUSG00000117376, Glo1, Rsph1, ENSMUSG00000088406, Brd4, Cyp4f17, ENSMUSG00000088703, ENSMUSG00000117373, Cyp4f14, Cyp4f41-ps, Hnrnpm, Marchf2, Angptl4, Pfdn6, Wdr46, Slc39a7, Rxrb, Gm20427, Ppt2, Gm20460, Lsm2, ENSMUSG00000073415, ENSMUSG00000096022, Ly6g6e,
D17H6S53E, Gm20522, Lta, ENSMUSG00000093921, Mdc1, Dhx16, Mrps18b, Ppp1r10, Gnl1, Prr3, Zfp57, Ptchd4, Cd2ap, Adgrf1, Rcan2, Runx2, Supt3, Gm16172, Ttbk1, Cul9, Mir6976, Srf, Cul7, Pex39, Rpl7l1,
Tbcc, Mrps10, Taf8, Nfya, Oard1, Rftn1, Tbc1d5, Gm36931, Satb1, Efhb, Rab5a, Kat2b, ENSMUSG00000117249, Yju2, Fsd1, Fem1a, Safb2, Clpp, Gtf2f1, ENSMUSG00000109739, ENSMUSG00000080455, Gm17133, Gm49930, Gm49931, Rab12,
2410021H03Rik, Myl12b, Gm49909, Gm38220, Gm18738, Spdyaos, Wdr43, ENSMUSG00000117637, Lbh, Xdh, Dpy30, Ttc27, Gm50029, Crim1, ENSMUSG00000117648, Vit, Gm18649, Gm37555, Gm49985, ENSMUSG00000088453, ENSMUSG00000117375, Prkce, Calm2, Gm28676, Msh2,
Gm22542, ENSMUSG00000105064, Gm6225, Map3k8, 4833419F23Rik, Gm50096, Mtpap, Gm50064, Kif5b, Epc1, Gm50081, Gm35232, Gm50055, Npc1, Gm50063, Zfp521, ENSMUSG00000117530, ENSMUSG00000117613, Gm15328, Gm50082, Dsc2, Dsg2, Rnf125, Mir6360, Tpgs2,
AW554918, ENSMUSG00000055771, ENSMUSG00000095685, Gm26658, Sap130, Wdr33, Sft2d3, Lims2, Proc, Gm5969, ENSMUSG00000097363, Wdr36, Nrep, Gm10549, Fam13b, Nme5, Snora74a, ENSMUSG00000104863, Spata24, Gm50318, ENSMUSG00000100320, Gm41693, Pfdn1, Slc4a9, Tmco6,
ENSMUSG00000065145, Taf7, Gm26672, Pcdhga11, Dele1, 1700086O06Rik, Gm4949, Gm15336, Rbm27, Gm4013, Gpr151, Mcc, Pggt1b, ENSMUSG00000118002, Tnfaip8, ENSMUSG00000086600, Ftmt, Gm19466, Lmnb1, Prrc1, ENSMUSG00000086607, Gm23270, Iigp1c, Smim3, Pdgfrb,
Bvht, Spink13, Nedd4l, Gm22567, Gm15958, Mppe1, Ptpn2, Seh1l, Gm26910, Ldlrad4, Tcf4, 4930503L19Rik, Gm31908, Smad4, Ska1, Rpl17, Gm23301, Gm26202, Snord58b, Gm20544, Gm10532, Zbtb7c, Ier3ip1, ENSMUSG00000117732, Haus1,
Hsbp1l1, Ctdp1, Nfatc1, Gm10524, 4930445N18Rik, Zfp516, Tshz1, Timm21, Fbxo15, Socs6, ENSMUSG00000092792, Mrpl21, Ighmbp2, Ndufs8, Acy3, Cdk2ap2, Rps6kb2, Tbc1d10c, Ppp1ca, Gm50251, Gm50230, Clcf1, ENSMUSG00000117873, Syt12, Rbm4,
Gm54420, Klc2, ENSMUSG00000117710, Gm50208, Eif1ad, Banf1, ENSMUSG00000051133, Kat5, ENSMUSG00000098462, Malat1, Gm37376, Neat1, Slc25a45, Znhit2, Cdca5, Zfpl1, Sac3d1, Otub1, Zfta, Rtn3, Plaat3, ENSMUSG00000118280, Wdr74, Mir6992, Tmem223,
Bscl2, Gng3, Gm50320, Incenp, ENSMUSG00000118100, Gm50345, Fen1, Tmem258, Lrrc10b, Ddb1, Tkfc, Prpf19, Osbp, Or5b94, Cntf, Zfp91, Lpxn, Gm44505, Tle4, Gm22880, Gm18610, D030056L22Rik, Rorb, ENSMUSG00000118150, Anxa1,
C730002L08Rik, ENSMUSG00000053279, Mir1192, Smc5, Pum3, Rps15a-ps2, Plpp6, Spata6l, Ak3, ENSMUSG00000100075, Jak2, Plgrkt, Gm26046, ENSMUSG00000093236, Minpp1, Gm54639, ENSMUSG00000098742, Kif20b, Tnks2, Marchf5, Kif11, Gm46649, ENSMUSG00000089397, ENSMUSG00000114796, Arhgap19,
Frat1, Ankrd2, Morn4, Slc25a28, BC037704, Cutc, Cox15, Chuk, Mir5114, Gm50334, Hif1an, Btrc, Armh3, Ldb1, Nfkb2, Cuedc2, As3mt, ENSMUSG00000094400, Cfap43, ENSMUSG00000092966, Itprip, Mir6407, Add3, Smc3, Gm31912,
Ablim1, Fhip2a, B230217O12Rik, Gm50279, Rab11fip2, Cacul1, ENSMUSG00000092655, Prdx3, Gm22005, ENSMUSG00000087355, Usp6nl, ENSMUSG00000118578, Gm38386, Gm24340, ENSMUSG00000025783, Gm13261, Gm37975, Il15ra, Pter, ENSMUSG00000099246, Stamos, Arl5b, Nsun6, Gm38257, Gm37595,
Gm13326, Gm13347, Gm13378, ENSMUSG00000081648, Hnmt, Gm13411, Psd4, Pnpla7, Mrpl41, Cysrt1, Ndor1, Tmem203, Man1b1, Glt6d1, Gpsm1, AA645442, Brd3, Rxra, Coq4, Trub2, Sptan1, Miga2, Gm32316, Exosc2, LOC139307843,
Pomt1, ENSMUSG00000086216, Dnm1, Ak1, Mir1954, Slc2a8, Rabepk, Cntrl, ENSMUSG00000084768, Glt6d2, Dab2ip, ENSMUSG00000106994, Mrrf, Rbm18, Zbtb6, Nr5a1, ENSMUSG00000107468, Gm13474, ENSMUSG00000098320, Orc4, Mbd5, Mmadhc, Gm13483, Gm13488, ENSMUSG00000083449,
Gm13499, Nmi, Rif1, Gpd2, ENSMUSG00000054181, Gm13572, ENSMUSG00000086603, Cd302, Rbms1, ENSMUSG00000088340, Cobll1, ENSMUSG00000086881, ENSMUSG00000088994, Mir6335, Fastkd1, Phospho2, Cfap210, Klhl23, Gm13647, Itga6, Sp9, Scrn3, Cirsr, Chn1, Haglr,
Gm37243, Ift70b, Ift70a1, Fkbp7, Gm14463, Pde1a, Dnajc10, Nckap1, Calcrl, Ypel4, 4930443O20Rik, Or5ak21-ps1, Or8u10, Or8u8, Or5t7, Or5as1, Or4a77, Or4a78, Or4a80, Or4a47, Mtch2, Rapsn, Madd, Cstpp1, Harbi1,
Atg13, Ambra1, ENSMUSG00000087018, Mir129-2, Mir129b, ENSMUSG00000084460, Iftap, Rag1, Cd44, Gm13869, Cat, Abtb2, ENSMUSG00000076234, Gm13875, Fbxo3, 4931422A03Rik, Platr14, Gm13885, Depdc7, Qser1, Eif3m, ENSMUSG00000099166, ENSMUSG00000098459, BB218582, Gm13936,
Bbox1, Muc15, Nutm1, ENSMUSG00000077705, Gm22676, Fmn1, ENSMUSG00000085448, Gm13966, ENSMUSG00000087106, Dph6, Gm13972, D330050G23Rik, ENSMUSG00000099470, Fam98b, Gm28183, Thbs1, Eif2ak4, Srp14, Ivd, Spint1, Chp1, Exd1, Oip5os1, Ndufaf1, Gm25857,
Ehd4, Vps39, Zfp106, Ppip5k1, Mfap1b, Wdr76, Mfap1a, Ctdspl2, Mageb3, Eif3j1, ENSMUSG00000104603, Spata5l1, Dut, ENSMUSG00000074846, Ap4e1, Zfp661, Nphp1, Bcl2l11, Tmem87b, Zc3h6, Gm10762, AI847159, ENSMUSG00000085485, Ckap2l, Gm14023,
Ptpra, Adissp, ENSMUSG00000087405, Ap5s1, Gm14052, AU019990, Shld1, ENSMUSG00000087585, Tmx4, Snap25, Mkks, Slx4ip, Gm56450, Btbd3, Rps19-ps7, Ndufaf5, Esf1, ENSMUSG00000074763, Dstn, Gm5535, ENSMUSG00000085127, Snord17, Rbbp9, ENSMUSG00000092758, Cfap61,
A930019D19Rik, Cd93, Cst8, Cst13, 3300002I08Rik, Gins1, Csnk2a1, Trib3, Sox12, H13, Tspyl3, Asxl1, 2500004C02Rik, Pxmp4, Ahcy, ENSMUSG00000109877, Gss, ENSMUSG00000085010, Eif6, Gm16098, Rbm39, Epb41l1, ENSMUSG00000074629, ENSMUSG00000098750, Ndrg3,
Snhg17, Dhx35, Mafb, Chd6, Gm45447, Gm14254, Tomm34, Sys1, Dbndd2, Neurl2, Pcif1, Ncoa5, Gm28163, Sulf2, Cse1l, Rnf114, Spata2, A530013C23Rik, Gm52960, Zfp64, Zfp217, Rtf2, LOC118568483, Rae1, Vapb,
Gnas, Rps21, Mir3091, Slc17a9, Pcmtd2, Gm17308, Gm37350, ENSMUSG00000093835, Mrps28, Pag1, Ralyl, Ca13, ENSMUSG00000102699, Gm37979, Armc1, ENSMUSG00000082766, ENSMUSG00000048106, Naaladl2, Gm37136, Nceh1, Pld1, ENSMUSG00000109716, ENSMUSG00000085702, ENSMUSG00000065361, ENSMUSG00000102505,
Actrt3, Sec62, ENSMUSG00000097786, Zmat3, Pik3ca, ENSMUSG00000106584, Dcun1d1, Gm43820, Platr4, D3Ertd751e, Gm25796, Pcdh18, Gm37854, Slc7a11, Gm37646, Gm10728, ENSMUSG00000102808, Gm2447, Cog6, Gm43804, Frem2, Dclk1, Gm42608, Gm42842, Gm42843,
Wwtr1, Gm26671, ENSMUSG00000036381, Igsf10, Gm38186, Gm9696, Gm37488, Rap2b, Gm37696, Gm34240, Gm16162, ENSMUSG00000103905, Kcnab1, ENSMUSG00000103513, 4931440P22Rik, Rsrc1, Mlf1, 1110032F04Rik, Ift80, Smc4, Mir15b, Mir16-2, Arl14, B3galnt1, Gm20754,
Gm24150, 4921511C10Rik, Rxfp1, Tmem144, Gria2, ENSMUSG00000102710, Mir7010, Trim2, 4930565D16Rik, Iqgap3, Smg5, Tmem79, Pmf1, Gm42814, Sema4a, Lmna, Ubqln4, Ssr2, Clk2, Gba1, ENSMUSG00000094489, Gm15417, Shc1, Pmvk, Il6ra,
Gm42809, Gm24608, Mir7669, Ltap1, Ubap2l, Gm53012, Mir190b, Jtb, Ilf2, Snapin, Gm42674, Gm38201, Lce3a, S100a10, ENSMUSG00000097515, Gm42463, Pogz, Selenbp1, Pip5k1a, Vps72, Prune1, Gm4349, Arnt, Golph3l, Gm42671,
Adamtsl4, Tars2, Rprd2, Gm43375, Plekho1, Vps45, Bola1, H2ac21, Gm15444, ENSMUSG00000106431, ENSMUSG00000093507, ENSMUSG00000095701, Lix1l, Gm22581, Gm42783, Acp6, Sec22b, Gm15999, Hmgcs2, Zfp697, Gm24216, Wars2, Gdap2, Wdr3, Man1a2,
Slc22a15, Gm42679, Ampd1, Gm43387, Bcl2l15, Rsbn1, Phtf1, Phtf1os, Gm42699, Gm42702, Magi3, Mov10, Ddx20, Gm4540, Gm43070, Slc16a4, Ahcyl1, Eps8l3, Gstm5, 4933431E20Rik, ENSMUSG00000105872, Gstm3, Sort1, Gm12523, Sars1,
Clcc1, Vav3, ENSMUSG00000105509, Rnpc3, Vcam1, Gm22361, Dbt, Slc72a1, ENSMUSG00000106125, Agl, ENSMUSG00000093054, Ptbp2, Abcd3, Abca4, Gclm, Bcar3, Gm43569, Usp53, Snora24, ENSMUSG00000104960, Gm17225, Camk2d, Gm43009, Gm16958, Alpk1,
Gm43653, Elovl6, Gm35986, Egf, Gar1, Casp6, Mcub, ENSMUSG00000106130, Gm43192, Cxxc4, Cenpe, Manba, ENSMUSG00000065906, Gm4861, Trmt10a, Mttp, 0610031O16Rik, Gm43724, Bmpr1b, Pdlim5, Gbp3, Gbp2, ENSMUSG00000106210, Lmo4, Gm43447,
ENSMUSG00000106361, Ccn1, ENSMUSG00000097183, 2410004B18Rik, Prkacb, ENSMUSG00000103334, Gm43473, Gm2860, Gm43857, Zzz3, Pigk, Gm43400, Rpe65, Gm11827, Fsbp, ENSMUSG00000085027, Tmem67, Runx1t1, Slc26a7, Otud6b, Tmem64, Nbn, Ripk2, Parail, Rmdn1,
ENSMUSG00000086071, Tstd3, Manea, Epha7, Gm11916, Map3k7, ENSMUSG00000087049, Casp8ap2, Rragd, Slc35a1, Smim8, Zfp292, Rigi, Bag1, Chmp5, Gm25637, ENSMUSG00000082186, Gm26049, Dcaf12, Dctn3, Galt, Vcp, Fancg, Rusc2, Ccdc107,
Rmrp, Hint2, Tomm5, Dcaf10, Gm829, ENSMUSG00000085876, Trmo, Rnf20, Lexis1, ENSMUSG00000083735, Tmem38b, ENSMUSG00000089286, ENSMUSG00000073846, D630039A03Rik, Dnajc25, ENSMUSG00000083979, Ptbp3, ENSMUSG00000046145, Snx30, Wdr31, Bspry, Zfp618, Orm2, Gm25653, Rasef,
2310002L09Rik, Ptprd, ENSMUSG00000081391, Gm27046, Rraga, Haus6, Dennd4c, Focad, Klhl9, Gm49891, Mtap, Dmrta1, Elavl2, ENSMUSG00000088295, Caap1, Tek, Gm29064, Fggy, Cyp2j9, Gm55858, Gm27521, 0610025J13Rik, Patj, Gm12681, Atg4c,
Ube2u, 0610043K17Rik, Dnajc6, Sgip1, Plpp3, Gm12726, Gm12746, Tmem59, Tceanc2, Yipf1, Gm12869, ENSMUSG00000028612, Scp2, Gpx7, Orc1, Prpf38a, Zfyve9, Osbpl9, Rnf11, Elavl4, Stil, Lrrc41, Uqcrh, Tmem69, Gm25137,
Prdx1, Tesk2, ENSMUSG00000096280, Elovl1, P3h1, AU022252, Foxj3, Gm8439, Cited4, Nfyc, Exo5, ENSMUSG00000081528, Mir6398, Mycbp, Eva1b, Ago3, Zfp362, Yars1, S100pbp, ENSMUSG00000087575, Zbtb8os, Zbtb8b, Bsdc1, Lck, Txlna,
Tmem39b, ENSMUSG00000073753, Adgrb2, Tinagl1, Pum1, ENSMUSG00000077323, Gm28872, Snora44, ENSMUSG00000064949, Snora16a, ENSMUSG00000080615, ENSMUSG00000105911, Phactr4, Gm12999, Rpa2, Wasf2, Tent5b, ENSMUSG00000086850, Arid1a, 1700021N21Rik, Stmn1, ENSMUSG00000092812, Aunip, Rsrp1, Nipal3,
Hmgcl, 1700037C06Rik, Gm13001, ENSMUSG00000101493, Hp1bp3, Camk2n1, Otud3, Gm16287, Pramel12, Tnfrsf1b, Mthfr, Mtor, ENSMUSG00000082860, Tardbp, Pex14, Slc25a33, ENSMUSG00000084807, Gm13065, Rere, Nol9, Tas1r1, Smim1, Plch2, Nadk, Slc35e2,
Ssu72, Mrpl20, Krit1, Ankib1, Akap9, Zfp804b, Sri, Dbf4, Slc25a40, Abcb1a, Gm15611, Tmem243, Sema3a, Gm43665, Gm21149, Hgf, Cd36, Napepld, Orc5, 6030443J06Rik, 5031425E22Rik, Srpk2, Tomm7, Hycc1, Nup42,
Abcf2, Galnt11, ENSMUSG00000090671, Paxip1, ENSMUSG00000105375, Nom1, Dnajb6, ENSMUSG00000053121, ENSMUSG00000106558, Cenpa, Mapre3, ENSMUSG00000106229, Ucn, Mpv17, Gm43809, Mrpl33, Rbks, Ppp1cb, Gm2420, Prr14l, Depdc5, Mxd4, Add1, Mir7036b, Gm42867,
Nop14, Grk4, H2af-ps1, Gm42507, Gm25767, Bloc1s4, Gm43701, Mrfap1, Stx18, 4930513D17Rik, ENSMUSG00000107193, C1qtnf7, ENSMUSG00000087290, Qdpr, Ncapg, 1600023N17Rik, Lcorl, Slit2, Mir6417, Zcchc4, Anapc4, Stim2, Gm42478, Gm42484, Gm42976,
Gm3716, ENSMUSG00000093029, Klhl5, Gm43290, Gm42645, 9130230L23Rik, Gm43775, Rbm47, Uchl1, Uchl1os, Tmem33, Gm40314, Slc30a9, Bend4, ENSMUSG00000097840, ENSMUSG00000106832, Gm42737, Atp10d, Slain2, Gm10135, 1700071G01Rik, Fryl, Gm42732, Rasl11b, Lnx1,
ENSMUSG00000085657, ENSMUSG00000106900, Gm19583, ENSMUSG00000089481, Exoc1, ENSMUSG00000072852, Ppat, Paics, Gm43234, Gm24129, ENSMUSG00000106282, Uba6, Gm6366, Cox18, Cdkl2, Art3, Cxcl10, Cnot6l, Gm42601, Gm42933, ENSMUSG00000104684, Aff1, Hsd17b11, Gm42793, Gbp9,
Gm26519, Lrrc8d, ENSMUSG00000106554, Btbd8, Glmn, Rpap2, Evi5, Gm18594, Crlf2, Zfp1007, Gm15792, Pus1, Chek2, Hscb, E130006D01Rik, 2900026A02Rik, Sart3, Iscu, Gm43336, Ssh1, Kctd10, Ube3b, Ankrd13a, Git2, 4930515G01Rik,
Oasl2, Acads, 4930401G09Rik, Gm13832, ENSMUSG00000096243, Gm14508, Srrm4os, Suds3, ENSMUSG00000086047, Gm43637, Pebp1, Vsig10, ENSMUSG00000072688, Oas1a, Tctn1, Pptc7, Gm43360, Kdm2b, A930024E05Rik, Rhof, Gm38102, Psmd9, ENSMUSG00000087336, Clip1, Zcchc8,
Hcar2, Gm42838, Ubc, Gm10382, Kctd7, Sbds, Tyw1, Gm43019, Castor2, Gm15627, Gm43481, ENSMUSG00000072573, Por, Prkrip1, Gm38082, Cux1, Trim56, Gm15498, Zkscan1, Zscan21, Sun1, Micall2, Ints1, Chst12, Foxk1,
ENSMUSG00000105714, Gm43397, Kdelr2, Gm20635, Eif2ak1, Aimp2, ENSMUSG00000079109, Lmtk2, Pdap1, Bud31, Ptcd1, Cpsf4, Atp5mf, Zkscan5, Gm15739, ENSMUSG00000107098, 2210417A02Rik, Gm42791, 5930430L01Rik, Hmgb1, Uspl1, Mm2pr, Gm43332, Tex26, Gm43450,
Brca2, N4bp2l1, N4bp2l2, ENSMUSG00000106692, Gng11, Pon2, Asb4, Dync1i1, 1700019G24Rik, Sem1, Gm43961, Glcci1, A430035B10Rik, Smim30, 1110019D14Rik, Ppp1r3a, Mdfic, Gm4876, Cav2, Cav1, Met, St7, ENSMUSG00000098567, ENSMUSG00000098767, Gm15592,
Cped1, Gm42689, Gm22267, Pax4, Ahcyl2, Smkr-ps, Zc3hc1, Klhdc10, 2210408F21Rik, Gm43800, Lrguk, Akr1b1, Akr1b8, Akr1b10, Gm13857, Cyren, Creb3l2, Fmc1, Mkrn1, Gm10244, Gm37995, Gm26638, Ssbp1, Gm38294, Prss3b,
Trbv18, ENSMUSG00000104254, Trbv31, Gm27549, 2010310C07Rik, Tas2r126, Gm44470, Or2r3, Tcaf2, Or2f1b, Arhgef5, Gm44731, Nobox, Cul1, Mir704, ENSMUSG00000094557, Lrrc61, Aoc1, Stk31, Osbpl3, Cycs, 5430402O13Rik, Gm6559, Hnrnpa2b1, Cbx3,
Skap2, Gm44077, Tax1bp1, Gm43966, Creb5, Plekha8, Znrf2, Avl9, Kbtbd2, ENSMUSG00000108080, Nt5c3, Ppm1k, Lancl2, Abcg2, BB365896, Gm45060, Ccser1, ENSMUSG00000097924, Prdm5, ENSMUSG00000085689, Mad2l1, Gadd45a, Igkv11-125, Igkv1-117, Igkv4-58,
Igkv8-28, Chmp3, ENSMUSG00000107406, Gm44604, Atoh8, Vamp5, Gm38114, ENSMUSG00000107440, Suclg1, Gm44235, Gm44437, Gm32591, Gm37092, Ino80b, Dguok, Gm21284, Atp6v1b1, Paip2b, Gm23014, Dysf, Cyp26b1, Gm43588, Pcyox1, Gm28719, 1600020E01Rik,
Gfpt1, Aplf, E230015B07Rik, Gm1965, Gm43903, Gm44105, Ccdc174, Gm44712, Rbsn, Gm43923, ENSMUSG00000045095, Kbtbd8, ENSMUSG00000085413, Suclg2, Gm7838, Frmd4b, ENSMUSG00000094510, Foxp1, Gm44045, Gm44116, Shq1, Gm43946, Gm44295, Setmar, Itpr1,
Gm44101, Rad18, Tatdn2, Ghrl, Gm44033, Mbd4, Ift122, Tmcc1, Marchf8, Gm44957, Rasgef1a, Zfp248, Mir706, Wnk1, Ccdc77, Kdm5a, Il17ra, Bcl2l13, Gm43922, Mug1, Mug7-ps, Necap1, C1rb, Grcc10, Rnu7,
Atn1, Mir3098, ENSMUSG00000101191, ENSMUSG00000106843, ENSMUSG00000107060, Foxm1, Nrip2, Gm15862, Stambp-ps1, Gm44420, Clec2e, Clec2d, Olr1, Gabarapl1, ENSMUSG00000097675, Klrc1, Gm44182, Tas2r129, Etv6, Gm17089, Lrp6, Lockd, Emp1, Mgp, Slco1a5,
Recql, Golt1b, Gm7457, St8sia1, Sspn, Med21, Gm44270, ENSMUSG00000107964, Klhl42, ENSMUSG00000086019, Gm17216, Caprin2, Sinhcaf, Myadm, Prkcg, Cnot3, ENSMUSG00000085039, Leng8, D030047H15Rik, Gm44877, Hspbp1, Tmem150b, Ube2s, Ssc5d, U2af2,
Gm45133, Gm45069, Zim1, Clcn4, Mir5620, Zfp551, Slc27a5, Ube2m, Rps8-ps4, Napa, Bbc3, Tmem160, Prkd2, Dact3, 9330104G04Rik, Ccdc8, Ppp5c, Psg16, Qpctl, Snrpd2, Opa3, Gemin7, Clptm1, Tomm40, Lncob1,
Pvr, ENSMUSG00000090075, Zfp109, Zfp61, Zfp94, Zfp428, Rabac1, Gsk3a, Megf8, 4732471J01Rik, Bckdha, Exosc5, Cyp2s1, Gm46015, ENSMUSG00000076445, ENSMUSG00000108415, Egln2, Mir3101, Gm44641, Sertad3, Akt2, ENSMUSG00000108592, Zfp607b, Supt5, Pak4,
Samd4b, Mrps12, Sars2, Catsperg1, 2200002D01Rik, Gm44632, Wdr87, ENSMUSG00000093495, Sdhaf1, Kmt2b, Mir3569, Sbsn, Fxyd1, Pdcd2l, ENSMUSG00000086526, ENSMUSG00000108737, Gm35611, Dpy19l3, Uri1, 1600014C10Rik, Zfp619, Zfp976, Zfp715, Siglecg, Zfp719,
ENSMUSG00000108783, Josd2, Gm18256, Fuz, Cpt1c, Rpl13a, Ftl1, ENSMUSG00000110350, Dhdh, Nucb1, Gm45629, Saal1, Tsg101, Uevld, Gm45282, Gm37613, Prmt3, Gas2, Atp10a, Mir344c, Mkrn3, Gm44718, Mir211, Mir6416, Nsmce3,
Gm44794, Gm10974, ENSMUSG00000087834, Lrrk1, Adamts17, Gm44668, Lrrc28, Ttc23, Igf1r, ENSMUSG00000108821, 6030442E23Rik, A730056A06Rik, Gm44686, Chaserr, ENSMUSG00000087896, AU020206, Aen, Isg20, Mfge8, LOC118567517, Ttll13, Vps33b, Rccd1, Blm, Gm15880,
Crtc3, Sec11a, Ramac, Gm45056, Cfap161, Zfand6, 2610206C17Rik, Gm44751, Prss23, Me3, ENSMUSG00000092071, ENSMUSG00000062235, Picalm, 2310010J17Rik, Ccdc83, Crebzf, ENSMUSG00000109037, 4930567K12Rik, Gm37008, ENSMUSG00000098066, ENSMUSG00000102555, Pcf11, ENSMUSG00000089259, Gm22226, Kctd21,
Rsf1os1, Rnf169, ENSMUSG00000109171, Fchsd2, Clpb, Inppl1, Folr1, Anapc15, Rnf121, Pgap2, Rhog, Rrm1, Gm45399, Or51f5, Or52a33, Or51a43, ENSMUSG00000082154, Or52e4, Or5p1, Ric3, Akip1, Tmem41b, Irag1, Usp47, ENSMUSG00000106046,
Bmal1, Plekha7, Pik3c2a, ENSMUSG00000108461, Gm44652, Knop1, Iqck, Thumpd1, E130201H02Rik, Cog7, Gm44987, Tufm, Eif3c, Bola2, Slx1b, Mapk3, Ypel3, ENSMUSG00000055323, Gm57854, Cdipt, Cdiptos, ENSMUSG00000064429, Zfp688, Srcap, 1700008J07Rik,
Gm39090, Orai3, Zfp668, Zfp646, Kat8, Itgax, ENSMUSG00000108614, Gm45121, Sec23ip, Gm44672, Tacc2, ENSMUSG00000109225, ENSMUSG00000086108, Fam53b, Zranb1, ENSMUSG00000109635, Ptpre, Mir202, ENSMUSG00000085354, Mir7686, Echs1, Or12j3, Ptdss2, Taldo1, Pnpla2,
Chid1, Gm45630, Tspan32os, ENSMUSG00000099240, Cars1, ENSMUSG00000086828, Shank2, Gm44930, Map2k7, Gm44869, Gm7461, Gm6410, 3930402G23Rik, ENSMUSG00000110245, Rab20, Gm15353, ENSMUSG00000089459, ENSMUSG00000094608, Gm45678, Nek3, Plat, Gm45555, Sfrp1, Adam5, Adam9,
ENSMUSG00000110148, Mir8108, Gm45237, Kcnu1, Rnf170, Hook3, Erlin2, Tti2, Snord13, 7420700N18Rik, Wrn, Gm26978, Rbpms, Gm9951, Dctn6, ENSMUSG00000054247, Prag1, Gm10683, Slc7a2, Gm16192, Pcm1, Triml2, ENSMUSG00000084954, Sorbs2, Lrp2bp,
Cfap97, Enpp6, Ing2, 1700061N14Rik, Tenm3, Sap30, Gm45644, Gm45483, 1700001D01Rik, Palld, Gm24580, Tmem192, Gm45242, Csgalnact1, Lpl, Slc18a1, Zfp930, Zfp781a, Zfp868, Gmip, Kxd1, Fkbp8, Ell, Gm45546, ENSMUSG00000080058,
Mpv17l2, Pik3r2, ENSMUSG00000100691, Arrdc2, Use1, Ccdc194, Mvb12a, Gm45714, Mmaa, ENSMUSG00000097174, Otud4, Gab1, ENSMUSG00000109587, Noazfp, Elmod2, Tecr, Gm18001, Mri1, Gadd45gip1, Man2b1, Zfp791, Mylk3, ENSMUSG00000109754, Cnep1r1, Gm45504,
Gm45640, Gm45290, Gm45293, Irx3, ENSMUSG00000046413, Crnde, Ces1d, Ces1e, Ces1f, Herpud1, Psme3ip1, Rspry1, Ccdc102a, Adgrg1, Katnb1, 4930513N10Rik, ENSMUSG00000110661, Gm45892, Gm22148, ENSMUSG00000099465, Matcap1, ENSMUSG00000110611, E2f4, Atp6v0d1, ENSMUSG00000104168,
ENSMUSG00000080021, Nutf2, ENSMUSG00000110586, Nfatc3, Slc7a6os, Prmt7, ENSMUSG00000054069, Vps4a, Gm16208, Terf2, Mir7075, ENSMUSG00000102271, Zfp821, Ap1g1, Ddx19a, Mir3473d, Ddx19b, Zfp1, Gm22827, Dynlrb2, Cdyl2, Pkd1l2, Cmip, Mbtps1, Gm38379,
6430548M08Rik, Mir7687, 1700016A09Rik, Gins2, ENSMUSG00000097773, ENSMUSG00000097812, Ankrd11, 2810013P06Rik, Cdk10, Rab4a, Ccsap, Gm15775, Slc35f3, Gm26759, ENSMUSG00000110498, Pard3, Gm45746, Gm17535, Alkbh8, Cwf19l2, ENSMUSG00000094086, Gm48640, Pdgfd, Ddi1, Mmp13,
Yap1, Gm45494, 1700019J19Rik, Sesn3, ENSMUSG00000111085, Vstm5, Smco4, Slc36a4, Gm24546, Zfp560, ENSMUSG00000110910, Spc24, Swsap1, ENSMUSG00000110759, Bbs9, Zbtb44, ENSMUSG00000111673, Aplp2, Nfrkb, Gm31408, Gm27161, Tirap, Srpra, Foxred1, Gm25630,
Hyls1, Pate2, Ei24, ENSMUSG00000093721, Gm47633, Ccdc15, Msantd2, ENSMUSG00000087047, ENSMUSG00000111504, Gm48565, Mir100, Gm48742, 4930546K05Rik, Arhgef12, Oaf, Hmbs, ENSMUSG00000060380, Bcl9l, Gm48562, Cldn25, Ttc12, Sdhd, Timm8b, Dixdc1, Pou2af1,
Pou2af2, Gm8959, ENSMUSG00000099213, Ddx10, ENSMUSG00000032048, Exph5, Npat, Atm, Cul5, Cyp19a1, Dmxl2, Mir5710, Fbxo22, Nrg4, Peak1, Gm47175, Sin3a, Commd4, Cox5a, Cyp1a1, Islr2, Cd276, Gm33180, Parp6, Lrrc49,
ENSMUSG00000095956, Gm47923, Tle3, ENSMUSG00000074256, Smad3, Map2k1, Gm24289, ENSMUSG00000095738, ENSMUSG00000095892, Csnk1g1, Rab8b, Bnip2, ENSMUSG00000111631, Tcf12, Zfp280d, Gm27253, Rfx7, 4930509E16Rik, Nedd4, Rsl24d1, ENSMUSG00000111348, Klhl31, C920006O11Rik, Gsta4, Gm10635,
Cdc50a, 4930429F24Rik, ENSMUSG00000092581, Senp6, Myo6, Phip, Ttk, Tpbg, Gm17530, Gm37484, Prss35, Gm37941, Tbx18, ENSMUSG00000095772, 9430037G07Rik, 4930524O08Rik, Ctsh, Plscr1l1, ENSMUSG00000065346, ENSMUSG00000102097, Nmnat3, 4930422M22Rik, Stag1, ENSMUSG00000100807, Amotl2,
Nphp3, Gm33054, Uba5, Acad11, Aste1, Nek11, Gm37612, Gm17040, Tmem115, Tusc2, Gm23856, Ip6k1, 4930535L15Rik, Dag1, Gpx1, Gm37401, Usp4, Fbxw25, Nme6, ENSMUSG00000070282, Mir6236, Elp6, Scap, ENSMUSG00000091102, Ptpn23,
ENSMUSG00000096245, Lrrfip2, Ubp1, Cnot10, Gm26962, Dlec1, Wdr48, Gm2449, Slc25a38, Rpsa, Ss18l2, Snrk, Gm47122, Gm35501, Tcaim, Zkscan7, 1110059G10Rik, Kif15, Tmem42, Gm9856, Gm49323, Limd1, Lztfl1, Gm17020, Ppp2r3d,
Flicr, Otud5, Tbc1d25, Gm14493, Gm5380, Gm9434, Ndufb11, Rbm10, Syn1, Uxt, A230072C01Rik, Dock11, ENSMUSG00000084616, Nkap, ENSMUSG00000080942, Stag2, Prr32, Gm14605, Xpnpep2, Utp14a, Aifm1, Mospd1, Rtl8b, Rbmx, Hcfc1,
ENSMUSG00000015290, Slc10a3, Ikbkg, G6pdx, Cmc4, Vbp1, Pls3, Gm14748, Cfap47, Tmem47, Il1rapl1, Pcyt1b, Zfx, Las1l, Hsf3, Heph, Gm14809, Pja1, Snx12, Zmym3, Hdac8, Gm14860, Gm9159, ENSMUSG00000099287, Gm26020,
Cox7b, Chmp1b2, Tent5d, ENSMUSG00000093916, Hmgn5, Apool, Chm, ENSMUSG00000081739, Tspan6, Arl13a, Gm15009, Tmsb15b2, Tmsb15l, Tmsb15b1, Prps1, Vsig1, Gm15077, Il13ra2, Vcf2, Phf8, Huwe1, Tspyl2, Ubqln2, Mbtps2, Phka2,
Scml1, Gm15201, ENSMUSG00000085880, Gm1720

Transcription factor: Foxl2 (forkhead box L2)
